CM4AI U2OS Cell Map Protein Localization Assemblies
Organism: Homo sapiens
Source: Harmonizome
Protein localization assemblies constructed from integrating AP-MS biomolecular interaction and IF imaging data

DPYSL2, DPYSL3, DPYSL4, MAP4K2 (DPYSL complex)
STK24, STRIP1, STRN, STRN3, STRN4 (STRIPAK complex)
ARMCX1, CA10, MFN1, NME4, SRR (Mitochondrial dynamics and metabolism)
DCAF5, GCDH, SARDH, USP54, WDR70 (Mitochondrial metabolic enzymes)
FBLN5, KPTN, NOTCH2, NOTCH3, VWCE (Notch signaling)
BTRC, CDC34, FBXO4, FBXO5, KIF20A, MCC (Ubiquitin-mediated cell cycle regulation)
CHMP1B, NUP37, SPAST, VTA1 (Microvesicular body biogenesis)
DDX1, SYN2, TSLIG2, TSLIG3B (tRNA-splicing ligase complex; A protein complex that catalyzes the ligation of cleaved pre-tRNAs by directly joining spliced tRNA halves to mature-sized tRNAs by incorporating the precursor-derived splice junction phosphate into the mature tRNA as a canonical 3',5'-phosphodiester. (Gene Ontology, GO_0072669))
ARPC1A, ARPC1B, ARPC3, ARPC5 (Arp2/3 protein complex; A stable protein complex that contains two actin-related proteins, Arp2 and Arp3, and five novel proteins (ARPC1-5), and functions in the nucleation of branched actin filaments. (Gene Ontology, GO_0005885))
DSN1, PPP1CC, SPC25, SYCE1, ZFYVE9 (Chromatin-associated cell division complexes)
MRPL15, MRPL39, MRPL46, MRPL48, MRPL52, RHOT2 (Mitochondrial large ribosomal subunit; The larger of the two subunits of a mitochondrial ribosome. Two sites on the ribosomal large subunit are involved in translation: the aminoacyl site (A site) and peptidyl site (P site). (Gene Ontology, GO_0005762))
GNAS, GNB2, GNB4, GNG2, GPSM2 (GNAS-L-GNB4-GNG2 complex)
DUSP16, MAPKAPK5, RPS6KA4, RPS6KA5, SLX4IP (MAPK signaling pathway)
BTRC, CDC34, FBXO5, MCC (Ubiquitin-mediated proteolysis)
ITPA, LAMTOR2, LAMTOR5, NUDT3 (Ragulator complex subunit)
HBQ1, HSD17B11, NSDHL, PPT1 (Steroidogenesis and lipid metabolism)
CTC1, DGKA, EIF1AD, STN1, TEN1 (CST complex)
CDC42EP4, SEPTIN3, SEPTIN4, SEPTIN6, SEPTIN8 (Septin complex 2)
DIS3, EXOSC2, EXOSC5, MPHOSPH6 (Exosome)
COIL, DDX23, GEMIN2, PCP4, RAB8A (snRNP assembly)
AIFM1, GFER, MIX23, PDHA1 (Mitochondrial Integrity and Metabolism)
PSME3, PSME3IP1, PSME4, PSMG2, RNF34 (Proteasome assembly and regulation)
EIF3B, EIF3CL, EIF3D, EIF3G, EIF3H, EIF3M (eIF3 complex 1)
